# Protein N-acetyltransferase Activity (GO:0034212)

Organism: Homo sapiens
Source: Enrichr library GO Molecular Function 2026
Set type: genes annotated to a Gene Ontology molecular function
Resource: http://www.geneontology.org/

Genes (19):
ESCO2, KAT8, NAA60, NAT8, NAA30, BLOC1S1, NAA10, KAT2A, GTF2B, NAA50, NAA80, NAA11, EP300, KAT6B, NAA20, CREBBP, ESCO1, KAT2B, KAT5
